# metanephric mesenchymal cell differentiation (GO:0072162)

Organism: Homo sapiens
Source: miEAA, GO Annotations indirect mature

microRNAs (96):
hsa-miR-2277-5p, hsa-miR-1321, hsa-miR-203b-3p, hsa-miR-4441, hsa-miR-615-3p, hsa-miR-4488, hsa-miR-129-2-3p, hsa-miR-1237-5p, hsa-miR-6872-5p, hsa-miR-6769b-3p, hsa-miR-653-5p, hsa-miR-1234-3p, hsa-miR-93-5p, hsa-miR-2276-5p, hsa-miR-29c-3p, hsa-miR-4455, hsa-miR-7158-3p, hsa-miR-744-5p, hsa-miR-570-3p, hsa-miR-518a-5p, hsa-miR-6775-5p, hsa-miR-423-5p, hsa-miR-150-5p, hsa-miR-3148, hsa-miR-4469,
hsa-miR-1238-3p, hsa-miR-3183, hsa-miR-6792-3p, hsa-miR-30e-3p, hsa-miR-5088-5p, hsa-miR-4649-5p, hsa-miR-605-5p, hsa-miR-29c-5p, hsa-miR-6749-3p, hsa-miR-500a-5p, hsa-miR-2467-3p, hsa-miR-181a-5p, hsa-miR-3615, hsa-miR-4697-5p, hsa-miR-24-3p, hsa-miR-16-5p, hsa-miR-223-3p, hsa-miR-146a-5p, hsa-miR-200c-3p, hsa-miR-6735-3p, hsa-miR-486-3p, hsa-miR-30d-3p, hsa-miR-1183, hsa-miR-6867-5p, hsa-miR-6817-3p,
hsa-miR-4270, hsa-miR-4756-5p, hsa-miR-34a-5p, hsa-miR-548an, hsa-miR-670-3p, hsa-miR-3124-3p, hsa-miR-4693-5p, hsa-miR-129-5p, hsa-miR-6873-3p, hsa-miR-6729-5p, hsa-miR-6721-5p, hsa-miR-501-5p, hsa-miR-492, hsa-miR-124-3p, hsa-miR-4739, hsa-miR-766-5p, hsa-miR-6754-5p, hsa-miR-7106-5p, hsa-miR-145-5p, hsa-miR-5090, hsa-miR-7110-3p, hsa-miR-6743-5p, hsa-miR-4688, hsa-miR-1207-5p, hsa-miR-4721,
hsa-miR-5009-3p, hsa-miR-140-5p, hsa-miR-4328, hsa-miR-642a-5p, hsa-miR-7107-5p, hsa-miR-203a-3p, hsa-miR-527, hsa-miR-155-5p, hsa-miR-450a-5p, hsa-miR-6814-3p, hsa-miR-21-5p, hsa-miR-129-1-3p, hsa-miR-451a, hsa-miR-6805-5p, hsa-miR-6892-3p, hsa-miR-574-5p, hsa-miR-30a-3p, hsa-miR-4691-5p, hsa-miR-3184-5p, hsa-miR-4763-3p, hsa-miR-4723-3p
